intracranial hemorrhage
Mus musculus (genes given as human orthologs), Harmonizome dataset MPO Gene-Phenotype Associations

Hemorrhage occurring within the skull. (Human Phenotype Ontology, HP_0002170)

Link: http://www.informatics.jax.org/searches/Phat.cgi?id=MP:0001915
Set type: phenotype
Association: gene-phenotype associations from phenotyping studies of knockout mice
Measurement: association by various assays depending on phenotype

Genes (80):
ADGRA2, ALKBH1, ALPL, ANKRD17, ANXA7, APAF1, BIRC6, BRAF, C1GALT1, CASP9, CBFB, CCM2, CEP41, CLEC1B, COL18A1, COL1A1, COL4A1, CREBBP, CX3CR1, CYCS, E2F5, ERG, F2, F3, FBLN1,
FBXW7, FERMT3, FLI1, FOXC1, FOXC2, G3BP1, GLRX3, GRIP1, HDAC8, HSF2, HSPG2, ITGA7, ITGAV, ITGB8, JAG1, JAM3, KDM2B, KIF27, LAMC1, LLGL1, MAPK7, MSI1, NDUFS4, NME5, PDGFRB,
PLAT, PLOD3, PNPLA6, POR, PROC, PROS1, PSEN1, PTPN9, RHBDF1, RUNX1, SERPINC1, SLC23A2, SOCS7, SUFU, SYK, TEK, TFPI, TGFB1, TMSB4X, TNFRSF21, TP73, TULP3, UBE4B, ULK4, USP18,
VKORC1, WASF2, WNK1, YBX1, ZNF385A
